# severe combined immunodeficiency, autosomal recessive, T cell-negative, B cell-negative, NK cell-positive

Organism: Danio rerio
Source: Alliance of Genome Resources disease annotations
Evidence codes: IEA electronic annotation

A severe combined immunodeficiency characterized by being T cell-negative, B cell-negative and natural killer cell-positive and that has material basis in mutation in the RAG1 and RAG2 genes on chromosome 11p12.

Associated genes (3):
- prkdc (protein kinase, DNA-activated, catalytic subunit): implicated via orthology, IEA based on Prkdc (Mmu)
- rag1 (recombination activating 1): implicated via orthology, IEA based on RAG1 (Hsa)
- rag2 (recombination activating gene 2): implicated via orthology, IEA based on RAG2 (Hsa), Rag2 (Mmu)

Identifier: DOID:0090013
Synonyms: ATYPICAL SEVERE COMBINED IMMUNODEFICIENCY DUE TO COMPLETE RAG1/2 DEFICIENCY; SCID due to complete RAG1-2 deficiency; SCID, T Cell-Negative, B Cell-Negative, NK Cell-Positive; severe combined immunodeficiency, B cell-negative; severe combined immunodeficiency disease, autosomal, T cell-negative, B cell-negative, NK cell-positive; severe combined immunodeficiency due to complete RAG1-2 deficiency
Parent terms: is a autosomal recessive disease; is a severe combined immunodeficiency
